Organism: Homo sapiens
Source: Harmonizome dataset HuGE Navigator Gene-Phenotype Associations
Set type: phenotype
Association: gene-phenotype associations by automated GWAS curation
Measurement: genetic association by text-mining

Genes (8):
- HFE (homeostatic iron regulator)
- MTHFR (methylenetetrahydrofolate reductase)
- GSTP1 (glutathione S-transferase pi 1)
- GSTM1 (glutathione S-transferase mu 1)
- GSTT1 (glutathione S-transferase theta 1)
- IL1B (interleukin 1 beta)
- GSTA1 (glutathione S-transferase alpha 1)
- TPMT (thiopurine S-methyltransferase)

Gene list: Hepatic Veno-Occlusive Disease
